# fenbendazole CTD 00005958

Organism: Homo sapiens
Source: Enrichr library DSigDB
Set type: genes related to a drug: targets, kinase assay hits, perturbation signatures and literature links
Resource: http://tanlab.ucdenver.edu/DSigDB/DSigDBv1.0/

Genes (24):
- NR3C1 (nuclear receptor subfamily 3 group C member 1)
- STAT1 (signal transducer and activator of transcription 1)
- AR (androgen receptor)
- MAPT (microtubule associated protein tau)
- ABCB1 (ATP binding cassette subfamily B member 1)
- GMNN (geminin DNA replication inhibitor)
- JAK2 (Janus kinase 2)
- ESR1 (estrogen receptor 1)
- IL6R (interleukin 6 receptor)
- CCL2 (C-C motif chemokine ligand 2)
- TDP1 (tyrosyl-DNA phosphodiesterase 1)
- CXCL8 (C-X-C motif chemokine ligand 8)
- TNF (tumor necrosis factor)
- IDH1 (isocitrate dehydrogenase (NADP(+)) 1)
- PPARD (peroxisome proliferator activated receptor delta)
- STK33 (serine/threonine kinase 33)
- VEGFA (vascular endothelial growth factor A)
- GSTP1 (glutathione S-transferase pi 1)
- AHR (aryl hydrocarbon receptor)
- APP (amyloid beta precursor protein)
- CYP1A2 (cytochrome P450 family 1 subfamily A member 2)
- NR1H4 (nuclear receptor subfamily 1 group H member 4)
- VDR (vitamin D receptor)
- GLP1R (glucagon like peptide 1 receptor)
